Gene list: BL8672 (MLLT4)
Species: Homo sapiens
Database: Harmonizome dataset NURSA Protein Complexes
Set type: protein complex
Association: protein-protein complex associations by identification of protein in complex recovered using IP-MS
Measurement: protein complex by immuno-precipitation followed by mass spectrometry

Genes (72):
- ACTB (actin beta)
- ACTL6A (actin like 6A)
- AFDN (afadin, adherens junction formation factor)
- AHNAK (AHNAK nucleoprotein)
- C4A (complement C4A (Chido/Rodgers blood group))
- CBR1 (carbonyl reductase 1)
- CPS1 (carbamoyl-phosphate synthase 1)
- DCD (dermcidin)
- DDB1 (damage specific DNA binding protein 1)
- DDX39A (DExD-box helicase 39A)
- DDX5 (DEAD-box helicase 5)
- DSP (desmoplakin)
- ECI2 (enoyl-CoA delta isomerase 2)
- EEF1A1 (eukaryotic translation elongation factor 1 alpha 1)
- EIF4A1 (eukaryotic translation initiation factor 4A1)
- EIF4A3 (eukaryotic translation initiation factor 4A3)
- ERH (ERH mRNA splicing and mitosis factor)
- EXOSC10 (exosome component 10)
- EXOSC3 (exosome component 3)
- EXOSC4 (exosome component 4)
- FEN1 (flap structure-specific endonuclease 1)
- FHL3 (four and a half LIM domains 3)
- FLNA (filamin A)
- GSTM2 (glutathione S-transferase mu 2)
- GTF2I (general transcription factor IIi)
- H2AZ2 (H2A.Z variant histone 2)
- H2BC13 (H2B clustered histone 13)
- HNRNPK (heterogeneous nuclear ribonucleoprotein K)
- HSP90AB1 (heat shock protein 90 alpha family class B member 1)
- HSPA1A (heat shock protein family A (Hsp70) member 1A)
- HSPA5 (heat shock protein family A (Hsp70) member 5)
- HSPA8 (heat shock protein family A (Hsp70) member 8)
- HSPB1 (heat shock protein family B (small) member 1)
- INIP (INTS3 and NABP interacting protein)
- INTS6 (integrator complex subunit 6)
- INTS7 (integrator complex subunit 7)
- LMNA (lamin A/C)
- MATR3 (matrin 3)
- MICAL3 (microtubule associated monooxygenase, calponin and LIM domain containing 3)
- MKI67 (marker of proliferation Ki-67)
- MYH9 (myosin heavy chain 9)
- MYL12B (myosin light chain 12B)
- MYL6 (myosin light chain 6)
- NDRG1 (N-myc downstream regulated 1)
- NMNAT1 (nicotinamide nucleotide adenylyltransferase 1)
- NUCLEOLIN (nucleolin multifunctional protein)
- NUMA1 (nuclear mitotic apparatus protein 1)
- PCBP1 (poly(rC) binding protein 1)
- PCBP2 (poly(rC) binding protein 2)
- PIK3CA (phosphatidylinositol-4,5-bisphosphate 3-kinase catalytic subunit alpha)
- PRDX1 (peroxiredoxin 1)
- PTBP3 (polypyrimidine tract binding protein 3)
- RBBP4 (RB binding protein 4, chromatin remodeling factor)
- RPL11 (ribosomal protein L11)
- RPL7 (ribosomal protein L7)
- RPLP1 (ribosomal protein lateral stalk subunit P1)
- RPS14 (ribosomal protein S14)
- RPS4Y1 (ribosomal protein S4 Y-linked 1)
- RUVBL1 (RuvB like AAA ATPase 1)
- RUVBL2 (RuvB like AAA ATPase 2)
- SHROOM3 (shroom family member 3)
- SIDT2 (SID1 transmembrane family member 2)
- SPTBN1 (spectrin beta, non-erythrocytic 1)
- TMPO (thymopoietin)
- TOP2A (DNA topoisomerase II alpha)
- TOP2B (DNA topoisomerase II beta)
- TUBA1C (tubulin alpha 1c)
- TUBB (tubulin beta class I)
- TUBB4B (tubulin beta 4B class IVb)
- UBQLN1 (ubiquilin 1)
- VIM (vimentin)
- ZBTB34 (zinc finger and BTB domain containing 34)
